Gene list: Acute Cerebral Ischemia
Species: Homo sapiens
Database: Harmonizome dataset DisGeNET Gene-Disease Associations
Link: https://www.disgenet.org/browser/0/1/0/C2215101
Set type: disease
Association: gene-disease associations curated from genetic association studies
Measurement: genetic association by data aggregation from genome-wide association and other genetic association studies

Genes (43):
- COX8A (cytochrome c oxidase subunit 8A)
- ITGB2 (integrin subunit beta 2)
- ITGAL (integrin subunit alpha L)
- MAPK1 (mitogen-activated protein kinase 1)
- MAPK14 (mitogen-activated protein kinase 14)
- RNF19A (ring finger protein 19A, RBR E3 ubiquitin protein ligase)
- AR (androgen receptor)
- HIF1A (hypoxia inducible factor 1 subunit alpha)
- CCHCR1 (coiled-coil alpha-helical rod protein 1)
- GMFB (glia maturation factor beta)
- PLAT (plasminogen activator, tissue type)
- XPR1 (xenotropic and polytropic retrovirus receptor 1)
- LEP (leptin)
- TNF (tumor necrosis factor)
- IL6 (interleukin 6)
- ADRB2 (adrenoceptor beta 2)
- CXCR4 (C-X-C motif chemokine receptor 4)
- MAPK3 (mitogen-activated protein kinase 3)
- LRRC4 (leucine rich repeat containing 4)
- MMP2 (matrix metallopeptidase 2)
- ADRB1 (adrenoceptor beta 1)
- AHSA1 (activator of HSP90 ATPase activity 1)
- GRAP2 (GRB2 related adaptor protein 2)
- SIRT2 (sirtuin 2)
- TEK (TEK receptor tyrosine kinase)
- NRGN (neurogranin)
- CRK (CRK proto-oncogene, adaptor protein)
- NGF (nerve growth factor)
- NR4A2 (nuclear receptor subfamily 4 group A member 2)
- CENPS (centromere protein S)
- VEGFA (vascular endothelial growth factor A)
- TP63 (tumor protein p63)
- AIMP2 (aminoacyl tRNA synthetase complex interacting multifunctional protein 2)
- SHBG (sex hormone binding globulin)
- CD200 (CD200 molecule)
- TSPAN33 (tetraspanin 33)
- KCNK2 (potassium two pore domain channel subfamily K member 2)
- KCNK10 (potassium two pore domain channel subfamily K member 10)
- SELENBP1 (selenium binding protein 1)
- IGF1 (insulin like growth factor 1)
- POLDIP2 (DNA polymerase delta interacting protein 2)
- TWIST1 (twist family bHLH transcription factor 1)
- ACE (angiotensin I converting enzyme)
